negative regulation of dephosphorylation
Mus musculus, Gene Ontology annotations

Any process the stops, prevents, or reduces the frequency, rate or extent of removal of phosphate groups from a molecule.

Identifier: GO:0035305
Synonyms: down regulation of dephosphorylation; down-regulation of dephosphorylation; downregulation of dephosphorylation
Parent terms: is a regulation of dephosphorylation; is a negative regulation of phosphate metabolic process
Regulates: negatively regulates dephosphorylation
Child terms with annotated genes: negative regulation of phosphatase activity (8)
Aspect: biological process
Evidence codes: IEA electronic annotation; IGI genetic interaction; IMP mutant phenotype; ISO sequence orthology

Genes annotated directly (5):
- Epm2a (epilepsy, progressive myoclonic epilepsy, type 2 gene alpha): involved in, ISO
- Inpp5k (inositol polyphosphate 5-phosphatase K): involved in, IMP PMID:19250614
- Akap1 (A kinase anchor protein 1): involved in, ISO
- Iqgap1 (IQ motif containing GTPase activating protein 1): acts upstream of or within, IGI with Nron PMID:21709260
- Drd2 (dopamine receptor D2): involved in, ISO; IEA

Further genes annotated to more specific terms (7):
- Mast3 (microtubule associated serine/threonine kinase 3)
- Tmem225 (transmembrane protein 225)
- Tmem132c (transmembrane protein 132C)
- Arpp19 (cAMP-regulated phosphoprotein 19)
- Uri1 (URI1, prefoldin-like chaperone)
- Bag4 (BCL2-associated athanogene 4)
- Chp1 (calcineurin-like EF hand protein 1)
